Solute carrier family 12 member 5 (SLC12A5)
Therapeutic Target Database, literature-reported target

Gene: SLC12A5
Synonyms: hKCC2; SLC12A5; Neuronal K-Cl cotransporter; K-Cl cotransporter 2; Electroneutral potassium-chloride cotransporter 2
Class: Cation-chloride cotransporter
Function: Mediates electroneutral potassium-chloride cotransportin mature neurons. Transport occurs under isotonic conditions, but is activated 20-fold by cell swelling. Important for Cl(-) homeostasis in neurons.

Drugs by highest clinical status
Investigative: VU0240551 (inhibitor); CLP-635 (modulator); DIOA (inhibitor)
